Organism: Gallus gallus
Source: Gene Ontology annotations
Aspect: biological process
Evidence codes: IBA biological aspect of ancestor; IEA electronic annotation

Genes annotated directly (3):
- IQSEC1 (IQ motif and Sec7 domain 1): involved in, IBA; IEA
- IQSEC3 (IQ motif and Sec7 domain 3): involved in, IBA
- GRASP (general receptor for phosphoinositides 1 associated scaffold protein): involved in, IBA; IEA

Genes annotated directly: involved in, IEA (12):
- ATAD1 (ATPase family, AAA domain containing 1)
- DRD4 (dopamine receptor D4)
- HIP1 (huntingtin interacting protein 1)
- ITGB3 (integrin subunit beta 3)
- NCDN (neurochondrin)
- NRG1 (neuregulin 1)
- OPHN1 (oligophrenin 1)
- PPP3R1 (protein phosphatase 3 regulatory subunit B, alpha)
- RABEP1 (rabaptin, RAB GTPase binding effector protein 1)
- SUSD4 (sushi domain containing 4)
- SYT17 (synaptotagmin 17)
- VAC14 (Vac14, PIKFYVE complex component)

GO term: regulation of postsynaptic neurotransmitter receptor internalization
Any process that modulates the frequency, rate or extent of endocytosis of neurotransmitter receptor at the postsynapse.
Identifier: GO:0099149
Synonyms: regulation of postsynaptic neurotransmitter receptor endocytosis
Parent terms: is a regulation of receptor internalization; is a regulation of biological quality
Regulates: regulates postsynaptic neurotransmitter receptor internalization
